renal tubular acidosis
Homo sapiens, Alliance of Genome Resources disease annotations

A renal tubular transport disease characterized by the accumulation of metabolically produced acids with elevated plasma chloride, hyperchloremic metabolic acidosis.

Identifier: DOID:14219
Parent terms: is a renal tubular transport disease; is a Acidoses
Child terms with annotated genes: proximal renal tubular acidosis (1); autosomal recessive osteopetrosis 3 (1); Distal Renal Tubular Acidosis (1)
Evidence codes: IAGP association of genotype and phenotype; IEA electronic annotation

Associated genes (23):
- ATP6V0A1 (ATPase H+ transporting V0 subunit a1): implicated via orthology, IEA based on VPH1 (Sce)
- ATP6V0A2 (ATPase H+ transporting V0 subunit a2): implicated via orthology, IEA based on VPH1 (Sce)
- ATP6V0A4 (ATPase H+ transporting V0 subunit a4): implicated, IAGP PMID:10973252 | implicated via orthology, IEA based on Atp6v0a4 (Mmu), VPH1 (Sce)
- ATP6V1B1 (ATPase H+ transporting V1 subunit B1): implicated via orthology, IEA based on VMA2 (Sce) | implicated, IAGP PMID:9916796
- ATP6V1B2 (ATPase H+ transporting V1 subunit B2): implicated via orthology, IEA based on VMA2 (Sce)
- CTSB (cathepsin B): marker via orthology, IEA based on Ctsb (Rno)
- CYP11B1 (cytochrome P450 family 11 subfamily B member 1): marker via orthology, IEA based on Cyp11b2 (Rno)
- RHAG (Rh associated glycoprotein): implicated via orthology, IEA based on MEP2 (Sce)
- RHBG (Rh family B glycoprotein): implicated via orthology, IEA based on MEP2 (Sce)
- RHCE (Rh blood group CcEe antigens): implicated via orthology, IEA based on MEP2 (Sce)
- RHCG (Rh family C glycoprotein): implicated via orthology, IEA based on MEP2 (Sce)
- RHD (Rh blood group D antigen): implicated via orthology, IEA based on MEP2 (Sce)
- SLC4A1 (solute carrier family 4 member 1 (Diego blood group)): implicated via orthology, IEA based on BOR1 (Sce), Slc4a1 (Mmu) | marker via orthology, IEA based on Slc4a1 (Rno) | implicated, IAGP PMID:22919024; IAGP PMID:22126643
- SLC4A10 (solute carrier family 4 member 10): implicated via orthology, IEA based on BOR1 (Sce)
- SLC4A11 (solute carrier family 4 member 11): implicated via orthology, IEA based on BOR1 (Sce)
- SLC4A2 (solute carrier family 4 member 2): implicated via orthology, IEA based on BOR1 (Sce)
- SLC4A3 (solute carrier family 4 member 3): implicated via orthology, IEA based on BOR1 (Sce)
- SLC4A4 (solute carrier family 4 member 4): implicated, IAGP PMID:10545938 | implicated via orthology, IEA based on BOR1 (Sce), Slc4a4 (Mmu)
- SLC4A5 (solute carrier family 4 member 5): implicated via orthology, IEA based on BOR1 (Sce)
- SLC4A7 (solute carrier family 4 member 7): implicated via orthology, IEA based on BOR1 (Sce)
- SLC4A8 (solute carrier family 4 member 8): implicated via orthology, IEA based on BOR1 (Sce)
- SLC4A9 (solute carrier family 4 member 9): implicated via orthology, IEA based on BOR1 (Sce)
- TCIRG1 (T cell immune regulator 1, ATPase H+ transporting V0 subunit a3): implicated via orthology, IEA based on VPH1 (Sce)

Further genes annotated to more specific terms (1):
CA2
